PCSK1N (Homo sapiens): relations recorded in curated interaction databases

PCSK1N interacts with ADAM21 (IntAct/BioGRID) [PMID 28514442, 33961781]; ADCYAP1 (IntAct/BioGRID) [PMID 26186194, 28514442, 33961781]; AGO4 (BioGRID) [PMID 33961781]; CHST13 (BioGRID) [PMID 33961781]; CLTCL1 (BioGRID) [PMID 33961781]; DKKL1 (IntAct/BioGRID) [PMID 28514442]; E2F4 (BIND) [PMID 11799066]; MGAT4C (IntAct/BioGRID) [PMID 28514442, 33961781]; MMP10 (IntAct/BioGRID) [PMID 28514442, 33961781]; MTX3 (BioGRID) [PMID 33961781]; PCSK1 (HPRD) [PMID 11435430]; PDSS1 (BioGRID) [PMID 33961781]; PDSS2 (BioGRID) [PMID 33961781]; PLA2G3 (BioGRID) [PMID 33961781]; RAD51 (IntAct/BioGRID) [PMID 25640309]; ST3GAL4 (BioGRID) [PMID 26186194, 33961781].